Organism: Homo sapiens
Source: Harmonizome dataset DISEASES Text-mining Gene-Disease Association Evidence Scores
Set type: disease
Association: gene-disease associations from automated text-mining of biomedical literature
Measurement: association by text-mining

Genes (430):
FGFR2, FGFR3, MSX2, TWIST1, FGFR1, GLI3, NOG, FRAS1, ARID1B, NELL1, HOXD13, EFNB1, FREM2, RUNX2, FREM1, FGF1, RAB23, ALX4, GJA1, DHCR7, SHH, RECQL4, BMP4, IHH, GDF5,
FGF10, MSX1, FGF8, NCOA1, FBXW4, NECTIN4, LMBR1, DLX5, CCNQ, RPS6KB2, EVX2, IL11RA, BMP2, TGFB3, FLNB, PTER, FGF4, SNX13, ZP2, FGFR4, FGF9, CYP51A1, POR, CACNA1C, DLX1,
C1QTNF3, WDR35, SMOC1, TP63, FERD3L, FREM3, PTCH1, FBN1, CRIM1, ROR2, FBN2, ALPL, PJA1, SEM1, C17orf67, TULP4, FGF7, BMP7, ALPG, ALPP, DNASE1L2, LRP4, FGF2, MECOM, ADAMTS20,
HOXD12, FUZ, KLF10, CYP21A2, NUBP2, POLR1F, ATRNL1, TGFBR2, EFNA4, TINAGL1, FGFRL1, SOST, BMPR1B, HEMK1, HOXD1, BGLAP, NUBP1, VWA2, MEGF8, PIK3R2, WNT9A, BPNT2, NEK1, EN1, BMP3,
HOXD11, SOSTDC1, KIF7, TCF12, SOX9, COL26A1, TGFB1, ISOC1, AXIN2, MNX1, OFD1, TGFB2, DLX6, PORCN, CKAP5, NECTIN1, DDX11, DDX11L8, IRF6, TGFBR1, RNPS1, LAMA5, WNT7A, BARX2, HMX2,
FBLN1, HAND2, EVC, COLEC11, CCNL2, FRS2, GPC3, MMP23B, SP7, HOXA4, GDF7, CHD2, ASXL3, CYP17A1, CDON, STRA6, HOXA13, ZFHX4, RLIM, KLF7, FGF3, DLG2, NUDT6, IBSP, CKM,
ADAMTS9, BRD4, YIPF4, PLS3, CANT1, FOXK2, FZR1, CER1, PCYT1B, WIPF1, CYP19A1, TWIST2, CHRDL1, COL2A1, JAG1, FGF18, ERCC6, MYO9A, EIF6, IGF1R, NPNT, GAS1, SPP1, ADAMTSL4, C3orf18,
HOXD8, LRP5, ALX3, MAPKAPK3, GDF11, HIP1, DOK7, ALX1, MIR4315-2, MIR4315-1, WIF1, CTSK, MAT1A, E4F1, TCF3, SALL1, ANKH, HRAS, GREM1, PGAM2, EP300, STARD8, PART1, SUFU, RAPSN,
VPREB1, CIDEB, FNDC3B, SRA1, NOTCH1, PRPS1L1, OGN, KIF27, DYNC2H1, CDK10, IFT80, CHURC1, ESRP1, PYGO2, FAM120A, PHEX, CASS4, PDE1C, SPRY1, PRRX1, RARRES1, STRC, STRCP1, ATRN, EFNA2,
SPTA1, SH3PXD2B, TNNT3, BBS9, DOCK3, GRIP1, TBX5, HOXD3, TBX4, AKAP5, GOSR2, BAG4, CACNA2D2, BGN, EBP, WNT2, TRPV6, CYP26B1, DEFA1B, DEFA1, APPL1, GET4, BMP10, AFDN, SFRP2,
CUL4B, SP8, IKBKG, BRIP1, KCNJ2, PTPRO, LRP6, PRAC1, ADAMTS5, ABHD5, USB1, HMCN1, SLC30A2, BMPR1A, EXT2, FGF6, HOXD10, MYCN, SYCN, SEMA5A, IGF2BP3, GJC2, DLX4, NDE1, ADAM23,
SPARC, CNTN4, RECQL5, ACP3, CHST3, FN1, DCN, BMP6, SP6, PTHLH, WRNIP1, CHRD, TSHR, ABCC9, CLEC3A, WRN, CLEC2B, EVC2, GRB2, SHOC2, ALDH1A3, KIF3A, BHLHE41, FMN1, SOX6,
AMBN, ZEB2, ADO, INHBA, CLEC10A, GNPTAB, WWTR1, BHLHE40, FURIN, LAX1, GDF6, KARS1, ANOS1, GDF2, HOPX, CCM2, OCM2, PHF12, PTCH2, OCM, ABHD14A, PPP3R1, WNT11, HSH2D, TARP,
RECQL, MEGF6, TWNK, GCK, SNRPN, THEM4, ERCC2, DNAH8, FGR, NEFM, LRP2, CTNND2, CASP2, DAD1, PHF6, AMER1, FGF19, ADAM28, ADD2, SMO, MTM1, LORICRIN, BCOR, CISH, GNA15,
EN2, SUOX, SELENON, TALDO1, SMAD5, EPHA7, SRY, DLG3, ACVR2A, CDAN1, GNA11, GYPE, PROKR2, SIX2, WNT10B, MYOT, ILK, MAGEA4, ANXA1, CBL, CREBBP, ID1, PVALB, FOXM1, LSS,
AKT2, PTPA, ITGA3, CA6, MUSK, MKKS, BBOX1, BBS4, TBX3, ASPH, COL7A1, LHX3, CYFIP2, GPC1, CHRNA1, CPLX3, MCM5, ZFX, DSC3, PROK2, NUMB, CEBPD, NHS, TCOF1, OCA2,
CDKN1A, PGRMC1, MPIG6B, SATB2, PTPRZ1, IGFBP1, RHOA, MARK3, SPAST, MASP1, LARGE1, TBX1, NBN, ATXN1, RBP4, CHD7, AKT3, JAG2, HMX1, ANXA3, NID1, KRT18, EPHB3, CYP26A1, ETS2,
PIK3CG, PAX9, SMAD2, ACVR1, MCPH1

Set: synostosis
A dysostosis that results_in abnormal fusing of adjacent bones. (Human Disease Ontology, DOID_11971)
